# Neoplastic Stem Cells

Organism: Homo sapiens
Source: miEAA, miRWalk Organs mature

microRNAs (26):
hsa-miR-302b-3p, hsa-miR-200a-3p, hsa-miR-34a-5p, hsa-miR-31-5p, hsa-let-7a-5p, hsa-miR-16-5p, hsa-miR-153-3p, hsa-miR-199b-5p, hsa-miR-200c-3p, hsa-miR-203a-3p, hsa-miR-137-3p, hsa-miR-302c-3p, hsa-miR-302a-3p, hsa-miR-217-5p, hsa-miR-128-3p, hsa-miR-34c-5p, hsa-miR-34b-5p, hsa-miR-34b-3p, hsa-miR-302d-3p, hsa-miR-181c-5p, hsa-miR-181d-5p, hsa-miR-21-5p, hsa-miR-181a-5p, hsa-miR-145-5p, hsa-miR-124-3p,
hsa-miR-181b-5p
